Organism: Homo sapiens
Source: Harmonizome dataset HMDB Metabolites of Enzymes
Set type: metabolite
Association: protein-metabolite associations by manual literature curation
Measurement: association by literature curation

Genes (39):
GPAA1, B3GALT5, CD1D, PIGU, PIGN, PIGH, PIGV, PIGL, PIGC, PLEKHA8, PIGW, CPTP, PIGP, CD1E, GBA2, PIGM, GM2A, PIGT, PIGQ, PIGB, B3GNT5, PIGZ, PIGA, PIGO, GBGT1,
PIGG, CD1B, NPC2, PIGS, CD1A, LBP, CD1C, PIGK, PLEKHA8P1, GLTP, PIGF, PIGY, GLTPD2, PIGX

Gene set: Ganglioside GD1b (d18:1/18:0)
Link: http://www.hmdb.ca/metabolites/HMDB11825
